GO term: proteasome core complex binding
Species: Rattus norvegicus
Database: Gene Ontology annotations
Description: Binding to a proteasome core complex.
Identifier: GO:1904854
Synonyms: macropain binding
Parent terms: is a protein-containing complex binding
Aspect: molecular function
Evidence codes: IDA direct assay

Genes annotated directly (1):
- Alad (aminolevulinate dehydratase): enables, IDA PMID:21640720
